Organism: Pseudomonas aeruginosa PAO1
Source: Gene Ontology annotations
Aspect: biological process
Evidence codes: IBA biological aspect of ancestor; IEA electronic annotation

Genes annotated directly (8):
- ribD (riboflavin-specific deaminase/reductase): involved in, IEA
- ribC: involved in, IBA; IEA
- PA3469 (hypothetical protein): involved in, IEA
- ribF: involved in, IEA
- ribB (3,4-dihydroxy-2-butanone-4-phosphate synthase): involved in, IEA; IBA
- ribE (6,7-dimethyl-8-ribityllumazine synthase): involved in, IEA; IBA
- ribA (GTP cyclohydrolase II): involved in, IEA; IBA
- PA5281 (hydrolase): involved in, IBA

GO term: riboflavin biosynthetic process
The chemical reactions and pathways resulting in the formation of riboflavin (vitamin B2), the precursor for the coenzymes flavin mononucleotide (FMN) and flavin adenine dinucleotide (FAD).
Identifier: GO:0009231
Synonyms: riboflavin anabolism; riboflavin biosynthesis; riboflavin formation; riboflavin synthesis; vitamin B2 biosynthesis; vitamin B2 biosynthetic process
Parent terms: is a riboflavin metabolic process; is a water-soluble vitamin biosynthetic process; is a flavin-containing compound biosynthetic process
